Set: ADIPOSE (BULK TISSUE)
Species: Homo sapiens
Database: Enrichr library ARCHS4 Tissues
Set type: genes most highly and specifically expressed in a cell line or tissue across uniformly processed public RNA-seq samples
Resource: http://amp.pharm.mssm.edu/archs4

Genes (2314):
RBP7 GLI4 PHLDB1 RILP EFNA1 KLHL10 NATD1 PNMA8B PLAAT3 SLC26A10P ERF CHSY3 DCST2 ARAP3 MAGOH2P PCDH18 LRP5 CCL18 PODXL ITGA1 ZNF727 NXNL1 C7 ARHGEF25 CAPN11
CCDC80 TRDN DUSP15 RERG PRKG1 SNTA1 JAG1 ACO1 ADCYAP1R1 TRIM50 MATN4 HOXB3 ACOT6 HIBADH DUX4L27 TSPAN12 MMP15 CETP C1GALT1C1L ATP6V1B1 ERG ARHGAP31 KIF7 HECTD3 GLIS1
POLR2D RANP4 BGN ARHGEF28 VSIG2 KANK3 SGK2 MAFIP GXYLT1P6 LHFPL6 ADORA2BP1 FBLN1 HPGDS CASKIN2 ANGPTL2 CES1P2 SYN2 SNX18P26 MT1X LEFTY2 EVC LRRC10B C1QTNF1 TBC1D2B TGFBR2
PRR15 LPL LTBP4 MMP17 ADORA1 PXDC1 SFRP4 FGF18 NBEAP3 SLAMF9 RAPGEF5 ST3GAL3 TMEM37 RAB20 SLC27A3 NUAK1 HSD17B1P1 SERPINF1 SIGLEC1 MRGPRX2 AQP1 HOXC4 WFIKKN2 PLA2G6 CYP4B1
CSPG4 CSN1S1 ADAMTS7 PPP1R1B KCND2 PDGFB PCDH12 MOB2 HSD3BP5 LCN10 ABCA10 PLD2 ESAM LTBP2 FXYD1 ZMYND12 SYDE1 PPP2R5A EDA MYZAP ECE1 F13A1 FLNC IL17RE HYI
ST6GALNAC6 GUCA1B TM4SF19-DYNLT2B ADRA2C SLC66A3 PFKFB3 BMP2 CCN3 GPAT2 VIPR1 EN1 MRAP HSPB2 SHISA6 ID3 ALDOC FST PVALEF CD163L1 LIPE ANO1 VKORC1L1 CLEC4GP1 C2CD4C CH25H
TRABD2B TNFRSF4 CRACDL CORO2B ADIPOQ PHETA2 RGS6 CEBPD RNASE1 LRRC75B CRHBP HSPG2 SEMA3F PTPRM GLT8D2 SCARA3 DLX4 CUEDC1 RGS22 TMEM200B RAB11FIP5 FCGBP TSHZ2 ATP10A RPL9P29
ANKRD20A17P BMS1P11 DMRT3 SPATA31F3 ABHD4 MSRB3 FOXS1 ANXA1 PER3 CBLN3 IL1R1 CCRL2 ANKRD65 TMEM100 PLEKHO2 MARK1 ECM1 OR7E12P PARVA MMD SPATA9 CLEC14A PKDCC CIMAP1D LIFR
AGPAT2 SPRY1 SLCO6A1 KRT27 MRC1 DCAF12L2 ENPP2 KLF4 SCUBE2 CNTNAP3P2 PGM5 SAA4 PWWP3B SEMA3G DEFB109D GDPD5 RGN ABHD15 RASSF10 DKK4 ECSCR PFN4 SLC29A1 TNXA COLEC11
CRIP1 FAM53A PABPC5 TIMP4 PLA2G4A HOXD1 GNA14 PGR HCAR2 MAS1L EFNB1 GPR17 PELI3 ITPK1 GJA1 TSLP CABLES1 MARCO GAS1 ZNF768 IL11RA FCGRT CD93 KCNK15 SGCG
ZFP92 C3AR1 LIPJ PROS1 FAM167B DMRT2 SREBF1 ITGB3 PROK1 SIM1 PDGFD FLT1 TIE1 G0S2 BTNL9 SSPN NNMT SH3D19 NOC2LP1 PCDHA13 PPP1R14A ISY1-RAB43 SLC15A3 LFNG CES1
NUDT18 DLL1 MFGE8 FRZB THPO TPSD1 HOXB7 CNN2P8 FCGR2C SSC4D GPC6 TMEM120A MAN1A1 NPY5R ZNF423 PCDHB5 TCN2 ABCA4 WNT11 C2CD2 TXNRD3 KRT77 MESP1 NBL1 CPO
CYP4Z2P FATE1 RNASE4 NOTCH3 EPHA2 RGL1 BMP6 RHBDF1 NXF5 FAT1 OR2A13P HPSE2 PRADC1 FGF7 CYP2A6 PLEKHG6 EDN1 KLF11 OFD1P6Y DPT MPZ CMKLR1 CYTH3 SMTN PPIC
CYP26B1 RCN3 BPIFB2 SAA2-SAA4 SGCD CTSZ SYNM COL8A2 KIF25 STX11 PPP1R36 ADPRH MTCO2P16 REM1 PLAAT1 THEM6 PDE2A ID4 XG NTM EGFL7 FYCO1 SH3GL1P3 KCNJ8 ITGBL1
KCNA4 TST HTRA3 TYROBP PCDHB3 DDIT4L DIRC1 LGALS1 AKR1C2 PRELID2P1 PEAR1 AFAP1L1 RFTN1 BMPER ASAP3 LRRIQ3 HCRTR1 MRGPRF VCAM1 ADAMTS15 LRP1B CIMAP1B ERICH2 AHNAK2 CASP12
CLTCL1 SPAG17 IGSF10 TMPRSS5 GPX1P1 COBLL1 OR1E1 SLC15A5 HOXA6 RFX8 PCDHGB7 ZNF219 BCAM CAVIN2 GLIS2 NT5E PDLIM4 HEPN1 ACOX2 NTRK2 KRT79 TRPC6 PCDHGA3 RRAS KIF17
AKR1E2 EPS8 CRIM1 GFRA2 FOXD4L5 SGCE CD36 SYNPO2 CPA1 FMO6P BANK1 VWA1 IDUA APOL5 AK8 CCL24 LEPR KCTD12 OR2S1P PLTP TRDC RPL23AP49 PYGL HOXD4 AOC4P
PTPRQ SPATA22 SHISA4 DCST1 THSD7B SYNC SLC7A2 ATP23 DOCK6 PLAAT5 DLL4 MRPL15P1 PJVK GPT2 ADH1C FFAR4 STAC PEX11A ANTXR2 CCN5 MYO16 MUSTN1 FMO2 TRARG1 DVL1
NTF3 SIX1 CXCL12 PCDHB10 ACSS2 TNS2 SCN4B CLDN2 GGT5 NMUR1 ACSM5 TNNT3 CLDN5 ADM C3 BPIFB4 BDKRB2 SMO TMTC1 AVPR1A LMX1A ABI3BP LYNX1 PPP1R16B UBTD1
KLF15 ERLEC1P1 MT-ND2 COL4A2 AK4 FGFRL1 FAM20C AFAP1L2 PLS3 AADACL2 SEPTIN4 SP5 OR1L8 MXRA8 NFATC4 ANGPTL4 MCAM PTPRS SDK1 GPIHBP1 PXDNL CYP27A1 EPHX1 ADIRF CTSG
TRIP6 PTCHD3P3 PDGFRL KRT223P KLHDC8B CDH5 OPN4 GPX3 SPON2 ANKRD35 GFPT2 SLIT3 SLC5A4 BMP5 SNX18P12 SYCE1 MSTN TINAGL1 VEGFC THBS2 KCNE2 MLXIPL CCN1 EXOC3L1 FSTL3
EGFR STARD13 SSR4P1 NDN MUC3A CCDC121 GXYLT1P4 DMGDH NEK11 PZP2P CYP4F12 C1QTNF9B HSPA12B GASK1B VIP NPDC1 TEAD2 SELENOM EYA2 SH3RF3 TMEM240 ADAMTS5 ADM5 EIF4E3 SUN2
ELMOD3 DCT SHROOM4 HOXC5 MTUS1 IQSEC2 TNMD KIFC2 FRMD3 ANKRD29 THY1 PCDHB7 NDRG1 MRAS KRABD1 CYBRD1 SCARF2 TECTB RAB6B MFAP5 CPLX1 SCTR DDR2 RXRG EBF1
MTARC2 GLUD2 MYH14 CCL19 SERTAD4 MYL3 LAMB1 KIAA0040 PTCHD3 P2RX6P IRAG1 AKR1C5P HIGD1AP11 SLC29A4 SPNS2 TAGLN IGFBP4 TDRD5 MGST1 CCDC3 LAMA4 HMCN2 DAB2 PTGDS PCDHB4
PSAT1P3 GCOM1 A4GNT HOXC9 AQP7P2 ATP8B4 CYMP CNRIP1 TEAD4 NHLRC4 TPPP GJA4 GIPC1 MEIS3P2 CD34 BIRC7 TF PALM ZFYVE9 HPD FZD4 RHOD PGM1 SMIM10L2B TNFRSF21
ZNF704 ACCS ANKRD30A TGM1 LYRM9 HNRNPLP2 RAMP2 TMEM178A CBX7 GATA6 ARHGAP42 ADCY6 ITGAM KCNIP3 GLP2R OR8T1P PKP1 OR2A20P RASIP1 ZNF311 LOXL1 LEP ARHGAP29 IL33 CDKN2C
OLFML3 CAMK1 MAFK KLHL29 ISOC2 GYS2 HK3 PCOLCE2 CPNE2 DYSF RHOJ RMDN3 TEKT4P2 SIX2 FOXC1 A4GALT RGL3 FAM156B PLCD1 URAHP IL15RA STK32A TMEM52 PRELP UNC5C
TYMP RTL8B PGA5 THA1P TNFSF12 MT-ND3 DNM1P34 SLC1A7 MSC KLF2 PHLDA3 SLC25A27 BCL2L12P1 ADAM15 PCDHGB5 SLAMF8 DCN TLE1 SOX17 IGF2 MYOC NRP1 KDR CETN4P ABLIM2
UFSP1 RPL7P28 JAG2 CLCA3P GFRA3 MMP9 HBB AMIGO2 RETSAT PODN PRX COL1A2 PRKAR2B PCDHB14 GALNT15 MATN2 COPZ2 HOXC8 ZNF385A PLPP1 DNM1P31 ZNF541 TCIM ACR ANGPTL5
SRPX KCNA2 MYOM1 SIX5 MAB21L1 CHCHD10 PCYOX1 CADM2 MT1L LMCD1 TDRD10 FASN HMGB1P35 NR2F2 CCM2L SNX18P13 ACOT2 GOLGA6L5P SPAAR FREM1 C1QA TLL1 CEBPB PLN AQP7P4
FPR3 CPZ TMEM54 CIDEA PKN3 PLA1A EPB42 TEAD1 MBD2 MATN3 COL6A6 PDGFRB ANGPT4 MTND5P1 STEAP4 ZNF300P1 RGS5 CACNA2D1 HTRA1 CCDC107 DPRX ADH1B BMS1P10 FAH RASA3
LUM CSPG4P13 PGM5P4 TMEM47 STON1-GTF2A1L ME3 ANO3 TSKS LGR4 KLHDC9 OR51E1 NHS DCLK1 RPS6KA2 VSIG4 DUSP4 CLCNKA LHX6 OLFM2 CRAT CYP4F24P MARK2P9 FAP SPX HSF4
FADS3 GALNT13 THSD1 SLC35C1 HOXD8 DEFB124 CPXM1 FIBIN CYP7A1 PAPSS2 RGS11 RHOQP3 BTBD6 RAET1G ENKD1 IRX3 CHRDL1 CLDND2 ENGASE MT-ND1 EPB41L4B CEP170B LCN1P1 ALS2CL SLC45A1
CCDC85A ZNF703 TUBG2 PLSCR4 CPA3 SPMIP6 ATN1 GDF10 VASN EDNRB PYROXD2 PRRX1 GDF5 GJA5 SEPHS1P6 FZD8 MYL9 DEXI KITLG MYH1 WDR86 CYP2F2P NDNF SFRP2 CYP2A7
CCDC89 PDZD2 SLC38A10 PAICSP1 NPR1 MTND6P21 HLX WNT2 SSC5D BTC SHOX2 C1QC DCLK3 DPAGT1 DHX58 ACSS3 ROBO3 PTGDR MTCO1P3 FAM187B2P GSTT2 HOXB5 CDC42EP2 COL6A3 PCDHB8
TSPAN15 ADCY4 PCDH19 KIF26A KLHL31 BAG3 CCL8 TTLL10 PNPLA7 S1PR1 LRRC17 ARHGAP20 LOXL2 CCNB3 GNG12 CCNP HOXD9 BMP4 MGAT3 OLFML1 CD151 MYH2 HOXA5 ASPNAT PPP2R5B
PARD3B ZBTB4 NHLRC1 PCDHGA12 CCDC61 MEST IGIP FAM43A CRHR2 ALAD LGALS12 FAT4 HNRNPA1P66 NGFR ELN ACP5 TMED10P2 HSDL2 NYNRIN ABCA9 PARP3 BMX KLF9 ATP1A2 ENTREP1
AXIN2 PCDH1 CLEC2L TRIL POM121L9P HDAC11 LRP1 KLHDC7A HORMAD2 FCN3 GIPC3 CBR3 ACKR3 PWWP2B ALX4 CA4 CTF1 COL15A1 WASF3 PLXNB3 RBMXP4 CRIP2 ZBTB45P2 NUP210P3 VPS37D
GGTA1P NXF3 HK2 SKI FBXL9P HRC INO80B-WBP1 HSD11B1 RNF150 SEMA3C PLEKHG1 ANG CALCR GRID1 COL5A1 TSKU THRSP KRT16 ABCA6 MXRA5Y PCOLCE INHA TUBA8 AGTR1 NOD1
ADCY5 APOE MMRN2 CEBPA FOXO1 C1QTNF5 SPTBN4 NKAPL CCL26 MRC2 EGFLAM CENPB TFE3 GALNT18 FBXO17 FMO4 BMS1P13 TP53TG3D CCDC116 CYP2G1P HNRNPKP5 NDRG2 ABCC6P2 SDC2 LBP
HRCT1 NRARP NFKBIL1 ZNF366 PTH1R CCL14 PCDHGA2 PLXND1 PDK2 PRXL2A GEM CHST1 ABCA3 FAT2 VSTM4 DUSP8P1 SLC6A2 TNFRSF8 PLVAP NHERF2 C1DP5 GYG2 CILP ADAMTS18 GIMAP1-GIMAP5
PTCHD3P1 PCDHGA9 LMNA KRT16P6 CCDC92 HOXB2 TAMALIN FOLR2 RFNG CSF1 RTN4RL1 PEX10 HOXA4 TACR1 MTSS2 STPG3 ADAMTS9 COX7A1 NRBP2 KLHL22 HID1 CALCRL PCYT2 PECAM1 TNNI3K
HMGB3P10 HCAR3 TNS1 HEBP2 OXT PRKCD PER1 CLEC3B TMEM253 BCAR1 SIRPA PFKFB1 ITGB5 BHMT2 DIRC3 MXRA5 SULT1A4 SNAI2 GBE1 NAGLU LOXHD1 MMP14 LAMA5 FMO3 FAM229A
SEPTIN10 CSTA C1R HOOK2 RERGL STS CRYGN EFS CES1P1 POMC ANGPTL1 MOGAT2 CYB5R3 EPAS1 HR MEGF6 LY6K ADAM12 CX3CL1 FAM50B AZGP1 HOXA11 ARHGEF15 F8A1 CYP4Z1
MTATP6P16 RTEL1-TNFRSF6B TBX15 DHRS12 CAB39L IMPG1 CYP19A1 CTIF RGCC RAB7B SEMA6C BFSP1 JDP2 CXCL14 CYCSP10 MDFIC ADAMTS1 CPA2 DEFB1 PTP4A2P1 DOC2B RHOQ WBP1 ZNF833P COL21A1
INSRR NID1 SLC25A18 ASPH CDC42EP4 CCDC71L CHST3 NPY4R LRRC66 OR2C1 TRMT61A IL34 UBE2Q2P16 WWC2 TEX26 LGI2 MYO1H PDK4 FBLN5 ACKR1 RHOXF1 CDC42EP1 AIFM2 CARD18 PNMA6A
TMEM132C HSPB8 DIPK1A HES4 GYPE SH2D3C MEIS3P1 GUCY2EP SELENBP1 SMAD6 LIMA1 ACOT1 ABLIM3 DZIP1L PREX2 ASCL4 EPHA3 CTBP2P7 ALOX15P2 CCDC102A SLC22A12 CRYBB1 GAS6 CDO1 BAHCC1
FAM13C TEF GNRH1 PPP1R1A GUCY1A2 ASPRV1 INAFM1 ELOVL3 TM4SF18 ARHGAP23 NR3C2 ADGRA2 MAOB CALHM2 GNAZ LRFN4 LOXL4 CCL13 TCF15 NRG2 EVA1C APOLD1 KLF14 PLA2R1 HTR2B
CD302 ELAPOR2 DOK5 NACC2 COL6A2 VLDLR ANXA3 TMEM187 CYP2T1P TPSAB1 ADAM33 GIMAP1 PKD1P1 MEOX1 P2RY12 ACSL1 PLAU PLAC9 TP53I13 OR5AK4P MAFB MACROD1 STC2 CFH MAP3K6
DHDDS SCRN2 SLC16A11 ZNF444P1 AMDHD2 SLC46A3 TNFSF12-TNFSF13 NDST1 HOXA10 AKR1C1 TBX3 THAP8 PI16 RASL12 PDE3A SLC16A8 PDZRN3 SHBG EVPLL PTHLH VWFP1 NR1D1 SAA1 SCNN1B MAP1LC3A
FBXO39 TEAD3 SPR COL4A1 SELP ANTXR1 MYO7A CAVIN3 IFI27 CTDSP1 PLXNA4 ITGA9 PACSIN3 BCL9L DSG4 PCDHB15 HES7 GAPDHP16 SUCNR1 MKX FIGNL2 FABP4 MMEL1 TLE2 CD1E
SH3BGR RIPPLY1 BHLHE22 MST1P2 RNF180 ADAMTS12 RARRES2 ACVRL1 MGLL GOLGA8M HNMT GPNMB AVEN PDGFRA MAPK10 HOXB4 HSPA12A FGF10 TMT1A CADM3 ADRA1D CDC42BPB TEKT4 KDELR3 DACT2
PKMP3 SLC47A1P1 LYVE1 GPD1 ALDH2 PIEZO1 NOL3 CD1C DIP2C ARHGEF6 CLIC5 GRB14 LARP6 THBS4 ARHGEF10L RTL9 PRR5 EFEMP2 LAMB2 SNTG2 GPR4 LRRC32 APBB2 CALB2 MAPRE3
SHC2 CTHRC1 DLC1 GSTT2B PALMD HEG1 CYP2U1 IGFBP6 CYS1 IGFBP3 UBQLNL PRSS30P FAM180A AQP7P1 NOXA1 OSBPL5 SCD THBS3 INF2 DMTN RASGRF2 APLNR APOL3 TRIM60P17 ALPL
ADIPOR2 CDC42EP5 CNN2P3 ACADL SLC25A10 HOXD3 KLHL25 SAA2 SPSB1 GSN PEX11G LIMCH1 UBTFL5 TRHDE COL5A3 OSR2 RAI2 APBB1IP SMIM3 SCARA5 CDH23 OAF CDKN1C HOXB8 OR5K2
RPS6KA4 OR7E102P MMP2 PDGFC SLC66A1LP GPC4 YBX2 PCDHGB3 OR7E2P HMCN1 PLXNB1 S100A1 DDIT4 HOXC12 COL14A1 SLC9A9 ALDH1L1 TM7SF2 GPR88 PCDHB6 TSNARE1 PHLDB2 TLE6 PKD1L1 GPR42
SLCO2A1 GFRA1 TBX5 SLC1A3 NES TMEM252 ASS1 CYP4F32P HMGB3P3 TPSB2 LY6D GPC1 SPARCL1 CYP39A1 SPARC ARHGAP10 PDIA2 VSTM5 UBL4B LAMA3 PLOD2 ANGPT1 ALDH3A2 KCNS3 MROH2A
MYEOV EMP1 CORO6 TCEA3 DIXDC1 SP7 OSCP1 TMEM88 CDON FAM171A2 ANKRD53 PRL PLEKHG5 MMP23A AKAP12 SERPINH1 ANO6 CRABP2 MOGAT1 DGAT2 TRIM47 SMOC2 ZNF467 COL1A1 EVC2
KRT14 ZBTB7B PPP1R3C LTO1P1 AMIGO1 SHISA3 TENM3 TIMP2 RPSAP70 NMNAT2 RDH5 MFRP DHRS3 ARHGEF40 CYP7B1 ATP5PBP5 NFIX CDKN2B ADH1A RASD1 FMO1 ACKR4 SPRED2 P2RX6 COL16A1
DTX1 ZP1 FBN1 CPED1 ZNF358 TATDN2P3 ZBTB47 SFRP1 PLEKHG4 NEURL1B FAM171A1 CTSF ADRB1 CPE ARHGEF16 KRTAP5-9 CCL15-CCL14 FRMD1 IRX1 AADACL3 CRELD1 SYNPO F10 AVPI1 FZD9
AEBP1 LDLRAD2 CD248 NOTCH4 COL12A1 DDO MT1JP SNCG KANK4 ABCA1 VEGFD MT-ND6 TLCD4 CLMP DKK2 MS4A14 PCDHGA7 SELENOP F8A3 ITGA7 SMIM10 TRPA1 STAT5A HOXB6 GIMAP5
RET SH2D4A NQO1 RNF126P1 STAB1 TRIM29 CYP4X1 CALML6 RNF208 JAM2 SPATA18 RUSC2 SHANK3 HOXA1 ABHD14B SLC2A4RG RBPMS KERA PABPC4L BMS1P3 MFAP4 CAPN6 S100B SERPING1 F8
LRP3 GJC3 GIMAP7 ACE DGAT1 TNFSF10 SUSD2 IGFN1 RSPO1 CDH20 HBA1 AADAC FHL1 PDE8B COL5A2 SVEP1 ARMS2 CACNA2D4 PROKR1 NR2F6 CHRD GIMAP6 CPTP HBA2 AOC3
DDAH2 IGFBP7 ADRA2A MT1M SUMO2P15 CDK3 CD300LG AKAP1 RAB3IL1 CNTFR CTSK ACSM5P1 TK2 CLEC1A FAM47E-STBD1 BCL6B SEMA3B STEAP1 EHD2 STBD1 AQP7 PLA2G2A DOCK1 AOX1 SLC25A1
ANO2 TICAM2 NAALAD2 APOB SLC26A7 ANXA6 GLYAT ABCB11 CRYAB ADRA2B CHL1 IFITM4P TAOK2 ITPKC NYAP1 TMEM255B CCL21 CARD10 MXRA7 DMPK LPAR6 ITSN1 TJP2 CCDC178 SP9
ZNF391 THNSL2 LAMA2 CALD1 CCDC188 CASQ2 SIK2 PGAM2 SPRY4 DOCK11 HOXA7 GIPC2 SLC24A3 LTC4S CLIC6 PRDM6 GIMAP8 ZBED3 EDNRA PDE1A TESK1 SPESP1 FAM149A ISM1 FAM89A
RARG MARVELD1 ZNF316 FHL5 DLX5 HNRNPUL2-BSCL2 THBD CLDN23 IRX5 PLPPR4 CD81 KIRREL1 PRIMA1 FCGR2B MYCT1 PTPRU CCND1 SNX18P2 CLEC4G EBF2 TREM2 HBZ PTPRB AMOT MTURN
ENTPD3 GNAI1 ZMYND15 HSD3B7 SORBS1 CSF1R PCDHA3 CFB SYBU HYAL2 ROM1 HABP4 FAM13A LZTR1 TWIST2 NIPSNAP3B PDE4A SLC1A1 RARRES1 IQSEC3 ZNF658B PLBD1 GSTM5 NPEPL1 CYP2T3P
EEPD1 MOCS1 PRICKLE2 NR1D2 RAB41 ACE2 TWIST1 EPB41L2 ADHFE1 CLSTN2 ID1 ADAMTSL1 PEMT TMCO4 PMP22 FGFBP2 GPER1 ACADS GPBAR1 MYRIP LRIG3 PCDHGA11 GAB2 MCF2L DIO3
FAM228A PXDN PCDHGC3 SRPX2 CCDC69 PRPH2 ARHGEF5 MT1A GTF2IP14 GOLGA6L4 RAMP3 SOD3 ADAMTS2 TMEM204 ADGRF5 ORMDL3 OR7E13P CIMAP1C GABARAPL1 MTCYBP21 OSR1 GAS2L2 LHCGR EVA1B CTNNBIP1
RHOBTB1 ACER2 KLHL30 PSKH1 HYAL1 JOSD2 FLT4 HSPB7 RCAN2 NUDT7 LMOD1 CHST7 MME IGF1 PRRG1 BBOX1 DAAM2 AHNAK ACACB ST6GALNAC2 DUSP14 FBXW11P1 CITED4 MEDAG ANGPTL8
JPH2 ASPN KCNIP2 ADAMTSL4 TBX1 NKX3-2 VN1R20P GTF2A1L MOB3C MS4A4A ACTA2 MS4A6A SH3BP5 MPEG1 GABRE APOD FMOD P2RY14 KLB VMO1 SORBS3 BCL2 COPRS NWD2 BTD
PDCD1LG2 PLEKHF1 WNT6 CDR2L A2M HSFX1 CIB2 COL6A1 GPR146 C1QTNF7 GARIN1A TEK TMEM140 CLUH ABCA8 NPR3 TRIP10 CAV2 ASPG NNAT IGFBP5 VIT MESP2 CEMP1 FOXO4
SLC49A3 ZKSCAN8P1 LGALS3BP MDFI PAMR1 ZNF436 PCDHGA4 APLN CATSPERT UBTFL6 KANK1 SNX21 CPM GOLGA8S GLRB SNX33 CHADL NUDT8 HEY1 HOXC11 GYPC CMA1 PRG4 ESR1 SLC31A2
ZNF524 ZCCHC24 DAB2IP SYTL4 BOK PCBP4 KRT5 MID2 ABCD2 DHH CYP4F29P ALDH3A1 HADH SASH1 LGALS3 SETD7 CIDEC EBF3 TRIM8 ALDH4A1 APCDD1 PCDHGB2 ZBTB7C RBMS3 FFAR3
TLR4 CD14 EFHD1 NME5 BCL2L10 BCL6 NXPH3 DMRTA1 HSPB6 OLFML2B GPRC5B XPNPEP2 NECAB3 ARHGAP24 CDH24 TBKBP1 MAPK11 OLFM1 HOXA2 PRCD MYO7B CRY2 CCDC106 PIGZ PC
LCN6 GLI3 EPDR1 OR7E28P ZNF503 CNOT12 FBP1 IRS1 NPY4R2 METTL27 C6 HAND2 B3GALT4 SBK3 SHMT1 SEL1L2 RBPMS2 SLC16A14 PLIN4 SCDP1 TMIE EPB41L1 HSPA7 EGFL6 FBXL7
TLN2 BCL2L2 NPR2 AMOTL2 ROBO4 FGF16 MTARC1 CFD INTS6P1 AKR1C8 HOXA3 SNED1 PARP10 AKR1C3 MTMR9LP TNFRSF14 SMIM9 LAMB3 PTP4A3 ETV2 SLCO1C1 NHERF4 TM4SF1 PECR ALDH1A2
ZFP2 TMEM129 CRTAP COX4I2 FCN2 BNIP3P4 TBC1D9 CAV1 PTPN21 OR2A7 ADAM22 FERMT2 COL25A1 PCK1 H2AJ RSPO3 AIF1L FAM162B FGF2 ANOS1 CNTN3 KCNQ4 COL3A1 ARHGAP6 CCDC146
MEOX2 PNPLA2 LRRC77P CYGB KCNAB1 ERRFI1 ATOH8 EMCN BHLHE41 PTPRF SLC22A3 TSPAN9 NR1H3 SOX7 GHR TBC1D16 IRX6 NLRX1 TPPP3 KCNU1 TMEM139 ATP9A FOXN4 ARHGEF37 ZNF521
NOTCH1 ARHGEF17 GPR153 IL25 TPRG1 ST6GALNAC3 THRB GPD1L TTC36 ZDHHC1 S100A16 ECM2 S100A13 ITGB1BP1 YPEL2 MT1DP HMOX1 ALDH1A3 DUTP6 ACVR1C CEACAMP5 GASK1A TGFB3 NMUR2 SPOCK1
RNASE13 PPARG CRACR2B CACHD1 SEPTIN10P1 SLC10A6 GPR34 CCDC68 ADRB2 PCDHB18P CRYBG3 MS4A6E OSGIN1 TUSC1 CYYR1 ENDOU KANK2 DOCK9 MMP19 PTGES3P2 PRPH SESTD1 LRIG1 SPATA20 ZDHHC8
TRBV26OR9-2 ANK2 HOXC10 ITGB4 SCN4A PTGER3 IZUMO4 SLC1A5 TEKT3 PID1 RHOB SNAI1 FKBP9 RGS7BP MITF LTF COL18A1 ADGRB2 SLC67A1-AS IRF8 KL ESPNL KRTAP5-10 PLIN1 PLPP3
ENPEP AZGP1P1 OLFML2A TBX18 AOC2 KIAA1217 PMEPA1 JCAD TNNC2 CAVIN1 GSC CNR1 URAD SLC12A4 PENK HSD17B3 MAL2 PRSS50 TSPAN8 ART5 M1AP OPLAH OSGIN2 C1QTNF9 MST1R
SOX18 GLDN GKN1 SEC16B LPAR1 C1S NINJ2 SELE HSD17B13 NID2 GIMAP4 PHYHIP CDK15 ZNF205 NEK7 BOC CYP4F60P LRRN4CL CAT MPP3 EMILIN1 HMGN2P15 MMP28 RAG1 RANBP3L
ADGRL4 TRIM3 CCN2 MYO1C TUBB6 RXRA PTGFR SLC7A4 C2CD4B SERPINA5 TFPI2 DUXAP8 ZNF865 LRCOL1 SSH3 ECHDC3 LVRN TSPAN4 ADGRL2 NMNAT3 EFEMP1 FAM43B LATS2 B4GALT2 MAMDC2
FAM180B TMEM221 CDH11 MAOA ABCC6P1 OGN GJD3 ZNF676 ZBTB46 CA3 LDHD INHBB SLC19A3 CBLN1 SYPL2 FES PRRX2 KAZALD1 C1QB RNPEPL1 CHIT1 CPXM2 AVPR2 CTSO PRSS36
ENG CELF6 SCNN1D HEYL HOXA13 LDB2 HIGD1B ZC2HC1B SYNE3 IL13RA1 POSTN PARM1 NGF PLA2G5 RPS17P1 TNIP1 EFCC1 STON1 STEAP3 DNASE2B REEP6 FBLN2 FGD5 PM20D1 DEFB132
SLC7A10 ACTRT3 GPAM METRNL LCAT S100A3 PHYH GDPD3 MYOF HIC1 CEACAMP1 TGFBR3 TSPAN18 THRA CIMIP2B FILIP1L VWF HDC DBX2 ADAMTS10 PEX5 PALM2AKAP2 PTPRG ACOT4 DRD1
LIMS2 TNN STOX1 GNG11 PLPP7 HOXC6 EML3 RASL11A DCHS1 NOSTRIN PLEKHA4 DCSTAMP ME1 MRPL35P2 NOS3 MADCAM1 TBX2 ADGRF5P2 TP53I11 WDR81 PPL TIMP3 BAIAP2L2 GJC2 PCDHB12
PGA4 NPY1R NXPH4 FOXI2 LILRB5 PPP1R12C CAP2 GCSHP5 CA8 MMP27 TNXB HLF RAPGEF3 RNF186 ADRA1B PPP2R1B YAP1 FGF1 MGP LURAP1L ABTB1 VAX2 SPA17P1 POU2AF3 LGI4
CLEC10A FNDC4 ITIH5 CYP11A1 TMEM74B PDE1B ERICH4 FAM90A11 ABHD5 VEGFB PDE3B LOX WFS1 OMD CLCA2 ISLR COXFA4L2 PEX19 FNDC1 SPTBN1 WBP1LP2 FSTL1 CASTOR1 HOXC13 GPC3
PRRT4 PTGES LNX1 SPON1 NRN1 LAMC1 CALCOCO1 TGFB1I1 CKMT2 LZTS2 GAS2L1 CXCL9 MXD4 CD99L2
